Organism: Homo sapiens
Source: DisGeNET, all sources
Class: Finding

Score 0.1 to 0.3 (6):
FBN1, FBN2, PCGF2, LONP1, PACS1, UNC80

Disease: Crumpled ear
UMLS: C4024166
